GO term: pyrimidine nucleobase metabolic process
Species: Saccharomyces cerevisiae S288C
Database: Gene Ontology annotations
Description: The chemical reactions and pathways involving pyrimidine nucleobases, 1,3-diazine, organic nitrogenous bases.
Identifier: GO:0006206
Synonyms: pyrimidine base metabolic process; pyrimidine base metabolism
Parent terms: is a nucleobase metabolic process; is a pyrimidine-containing compound metabolic process
Child terms with annotated genes: pyrimidine nucleobase catabolic process (1); pyrimidine nucleobase biosynthetic process (14); cytosine metabolic process (1); uracil metabolic process (1)
Aspect: biological process
Evidence codes: IBA biological aspect of ancestor; IMP mutant phenotype

Genes annotated directly (2):
- PHM8 (bifunctional nucleotidase/lysophosphatidic acid phosphatase): involved in, IBA
- SDT1 (nucleotidase): involved in, IMP PMID:11934891; IBA

Further genes annotated to more specific terms (16):
- URA2 (bifunctional carbamoylphosphate synthetase/aspartate transcarbamylase)
- CDC8 (bifunctional thymidylate/uridylate kinase)
- FCY1 (cytosine deaminase)
- DUT1 (bifunctional dITP/dUTP diphosphatase)
- URA4 (dihydroorotase)
- URA8 (CTP synthase URA8)
- CPA1 (carbamoyl-phosphate synthase (glutamine-hydrolyzing) CPA1)
- URA6 (bifunctional uridylate/adenylate kinase)
- URA5 (orotate phosphoribosyltransferase URA5)
- URA1 (dihydroorotate dehydrogenase)
- URA10 (orotate phosphoribosyltransferase URA10)
- URC2 (Urc2p)
- URA7 (CTP synthase URA7)
- YNK1 (nucleoside diphosphate kinase)
- CDC21 (thymidylate synthase)
- URA3 (orotidine-5'-phosphate decarboxylase)
